# MP_INCREASED_THYMOCYTE_NUMBER

Organism: Mus musculus
Source: MSigDB 2026.2.Mm, Mammalian Phenotype Ontology

greater than expected number of immature T cells located in the thymus

Members (31):
- Foxn1 (forkhead box N1)
- Gadd45a (growth arrest and DNA-damage-inducible 45 alpha)
- Ptprc (protein tyrosine phosphatase receptor type C)
- Dnajc11 (DnaJ heat shock protein family (Hsp40) member C11)
- Bax (BCL2-associated X protein)
- Ruvbl2 (RuvB-like AAA ATPase 2)
- Stk4 (serine/threonine kinase 4)
- Tsc22d3 (TSC22 domain family, member 3)
- Syk (spleen tyrosine kinase)
- Coro1a (coronin, actin binding protein 1A)
- Klf13 (Kruppel-like transcription factor 13)
- Pole3 (polymerase (DNA directed), epsilon 3 (p17 subunit))
- Nudcd3 (NudC domain containing 3)
- Dusp5 (dual specificity phosphatase 5)
- Tbata (thymus, brain and testes associated)
- Tet2 (tet methylcytosine dioxygenase 2)
- Tnfrsf8 (tumor necrosis factor receptor superfamily, member 8)
- Cdk6 (cyclin dependent kinase 6)
- Rag2 (recombination activating gene 2)
- Tnfrsf25 (tumor necrosis factor receptor superfamily, member 25)
- Rnf168 (ring finger protein 168)
- Zeb1 (zinc finger E-box binding homeobox 1)
- Gnai2 (G protein subunit alpha i2)
- Vav1 (vav guanine nucleotide exchange factor 1)
- Nfkbia (nuclear factor of kappa light polypeptide gene enhancer in B cells inhibitor, alpha)
- Cd7 (CD7 antigen)
- Cd3e (CD3 antigen, epsilon polypeptide)
- Ptcra (pre T cell antigen receptor alpha)
- E2f1 (E2F transcription factor 1)
- Pag1 (phosphoprotein associated with glycosphingolipid microdomains 1)
- Cdkn1b (cyclin dependent kinase inhibitor 1B)

Exact source: MP:0000714
